# Small Cell Lung Carcinoma

Organism: Homo sapiens
Source: Harmonizome dataset HuGE Navigator Gene-Phenotype Associations
Set type: phenotype
Association: gene-phenotype associations by automated GWAS curation
Measurement: genetic association by text-mining

Genes (102):
- KIT (KIT proto-oncogene, receptor tyrosine kinase)
- CCT5 (chaperonin containing TCP1 subunit 5)
- WDR64 (WD repeat domain 64)
- HSPA1B (heat shock protein family A (Hsp70) member 1B)
- TERT (telomerase reverse transcriptase)
- FOLR1 (folate receptor alpha)
- LIF (LIF interleukin 6 family cytokine)
- PPP1R13L (protein phosphatase 1 regulatory subunit 13 like)
- PRRC2A (proline rich coiled-coil 2A)
- WWOX (WW domain containing oxidoreductase)
- MAP2K1 (mitogen-activated protein kinase kinase 1)
- AKT1 (AKT serine/threonine kinase 1)
- PIK3CA (phosphatidylinositol-4,5-bisphosphate 3-kinase catalytic subunit alpha)
- TGFB1 (transforming growth factor beta 1)
- NAT2 (N-acetyltransferase 2)
- UGT1A1 (UDP glucuronosyltransferase family 1 member A1)
- SLC6A3 (solute carrier family 6 member 3)
- FGFR1 (fibroblast growth factor receptor 1)
- HSPB1 (heat shock protein family B (small) member 1)
- SERPINE1 (serpin family E member 1)
- RAB3D (RAB3D, member RAS oncogene family)
- TYMS (thymidylate synthetase)
- EXOC2 (exocyst complex component 2)
- REV1 (REV1 DNA directed polymerase)
- TMEM205 (transmembrane protein 205)
- CHRNA3 (cholinergic receptor nicotinic alpha 3 subunit)
- SERPINA1 (serpin family A member 1)
- SLC19A1 (solute carrier family 19 member 1)
- MDM2 (MDM2 proto-oncogene)
- BRAF (B-Raf proto-oncogene, serine/threonine kinase)
- NRAS (NRAS proto-oncogene, GTPase)
- TNF (tumor necrosis factor)
- MTHFR (methylenetetrahydrofolate reductase)
- CHRNA5 (cholinergic receptor nicotinic alpha 5 subunit)
- VEGFA (vascular endothelial growth factor A)
- SERPINB2 (serpin family B member 2)
- HYKK (hydroxylysine kinase)
- SLC6A18 (solute carrier family 6 member 18)
- CASP9 (caspase 9)
- CHRNB3 (cholinergic receptor nicotinic beta 3 subunit)
- HLA-A (major histocompatibility complex, class I, A)
- EZH2 (enhancer of zeste 2 polycomb repressive complex 2 subunit)
- HLA-DRB1 (major histocompatibility complex, class II, DR beta 1)
- CASP10 (caspase 10)
- BTBD3 (BTB domain containing 3)
- BCL2 (BCL2 apoptosis regulator)
- IL1B (interleukin 1 beta)
- ROS1 (ROS proto-oncogene 1, receptor tyrosine kinase)
- KRAS (KRas proto-oncogene, GTPase)
- GCLC (glutamate-cysteine ligase catalytic subunit)
- JUN (Jun proto-oncogene, AP-1 transcription factor subunit)
- PLAU (plasminogen activator, urokinase)
- GSTA4 (glutathione S-transferase alpha 4)
- ATM (ATM serine/threonine kinase)
- ALK (ALK receptor tyrosine kinase)
- ELAVL4 (ELAV like RNA binding protein 4)
- CYP19A1 (cytochrome P450 family 19 subfamily A member 1)
- PTEN (phosphatase and tensin homolog)
- MVP (major vault protein)
- IGFBP3 (insulin like growth factor binding protein 3)
- CYP2A6 (cytochrome P450 family 2 subfamily A member 6)
- IRF4 (interferon regulatory factor 4)
- HLA-B (major histocompatibility complex, class I, B)
- CASP8 (caspase 8)
- ERCC1 (ERCC excision repair 1, endonuclease non-catalytic subunit)
- GSTP1 (glutathione S-transferase pi 1)
- OPN3 (opsin 3)
- AQP9 (aquaporin 9)
- PDE1C (phosphodiesterase 1C)
- EXO1 (exonuclease 1)
- GGH (gamma-glutamyl hydrolase)
- CYP1A1 (cytochrome P450 family 1 subfamily A member 1)
- NQO1 (NAD(P)H quinone dehydrogenase 1)
- PLAUR (plasminogen activator, urokinase receptor)
- MET (MET proto-oncogene, receptor tyrosine kinase)
- CASP7 (caspase 7)
- BCR (BCR activator of RhoGEF and GTPase)
- TP53 (tumor protein p53)
- CLPTM1L (CLPTM1 like)
- KMO (kynurenine 3-monooxygenase)
- MBD4 (methyl-CpG binding domain 4, DNA glycosylase)
- APEX1 (apurinic/apyrimidinic endodeoxyribonuclease 1)
- CYP2B6 (cytochrome P450 family 2 subfamily B member 6)
- MTMR3 (myotubularin related protein 3)
- FPGS (folylpolyglutamate synthase)
- HIF1A (hypoxia inducible factor 1 subunit alpha)
- IFNG (interferon gamma)
- SYNE3 (spectrin repeat containing nuclear envelope family member 3)
- SIPA1 (signal-induced proliferation-associated 1)
- HLA-DQB1 (major histocompatibility complex, class II, DQ beta 1)
- FGFR2 (fibroblast growth factor receptor 2)
- FOS (Fos proto-oncogene, AP-1 transcription factor subunit)
- CMBL (carboxymethylenebutenolidase homolog)
- RAB4B (RAB4B, member RAS oncogene family)
- CASP3 (caspase 3)
- PIP4K2A (phosphatidylinositol-5-phosphate 4-kinase type 2 alpha)
- HORMAD2 (HORMA domain containing 2)
- ABCB1 (ATP binding cassette subfamily B member 1)
- AQP2 (aquaporin 2)
- CASP6 (caspase 6)
- EGFR (epidermal growth factor receptor)
- STXBP5 (syntaxin binding protein 5)
